Organism: Homo sapiens
Source: miEAA, TransmiR Transcription factors precursor

microRNAs (35):
- hsa-mir-27b
- hsa-mir-12117
- hsa-mir-4734
- hsa-mir-6872
- hsa-mir-619
- hsa-mir-23b
- hsa-mir-6730
- hsa-mir-4485
- hsa-mir-4506
- hsa-mir-190a
- hsa-mir-1244-1
- hsa-mir-5191
- hsa-mir-30a
- hsa-mir-7853
- hsa-mir-24-1
- hsa-mir-6516
- hsa-mir-6810
- hsa-mir-4758
- hsa-mir-10525
- hsa-mir-4729
- hsa-mir-4685
- hsa-mir-4726
- hsa-mir-6773
- hsa-mir-6813
- hsa-mir-616
- hsa-mir-548c
- hsa-mir-5093
- hsa-mir-4648
- hsa-mir-6860
- hsa-mir-3188
- hsa-mir-3196
- hsa-mir-7107
- hsa-mir-6124
- hsa-mir-612
- hsa-mir-548s

microRNA set: ESR2
